Organism: Mus musculus
Source: Enrichr library Tabula Muris
Set type: marker genes of a cell type
Resource: https://tabula-muris.ds.czbiohub.org/

Genes (89):
Slain1 Pex5l S1pr5 Adap1 Mog Plp1 Frmd8 Dusp26 Cnp Arsg Slc44a1 Rhog Kctd13 Agpat4 Ado Ermn Tprn Nkx6-2 Sez6l2 Dbndd2 Nmral1 Bin1 Mal Hapln2 Anln
Enpp2 Cpox Pigz Nkain2 Pdlim2 Gjb1 Cryab Tmeff2 Lgi3 Kndc1 Pls1 Aplp1 Cd82 Itgb4 Apod Galnt6 Tmem63a Map6d1 Mobp Prr18 Mag Opalin Tmem125 Rtkn Kcnk13
Tubb4a Edil3 Aspa Adamts4 Tspan2 Trim59 Fgfr2 Cntn2 Stmn4 Tnfaip6 Tppp Gjc2 Gpr37 Gpr62 Evi2a Il33 Tmem278 Tmem151a Fa2h Ptgds Tppp3 Gnai1 Cldn11 Qdpr Slc12a2
Sgk1 Plekhh1 Pip4k2a Cdc42ep2 Mapk8ip1 Efhd1 Abca2 Nkain1 Ptprd Efnb3 Tyro3 Larp6 Cpm Lpar1

Gene list: Oligodendrocyte Brain Non-Microglia CL:0000128
